GO term: RNA polymerase III transcription regulatory region sequence-specific DNA binding
Species: Homo sapiens
Database: Gene Ontology annotations
Description: Binding to a DNA region that controls the transcription of a gene by RNA polymerase III. Binding may occur as a sequence specific interaction or as an interaction observed only once a factor has been recruited to the DNA by other factors.
Identifier: GO:0001016
Parent terms: is a transcription cis-regulatory region binding
Child terms with annotated genes: RNA polymerase III cis-regulatory region sequence-specific DNA binding (8)
Aspect: molecular function
Evidence codes: IDA direct assay

Genes annotated directly (1):
- PRDX5 (peroxiredoxin 5): enables, IDA PMID:10095767

Complexes and other annotated entities (1):
- General transcription factor TFIIIC complex: enables, IDA PMID:17409385

Further genes annotated to more specific terms (8):
SNAPC4, BRF1, BRF2, GTF3C2, BDP1, MTOR, MAF1, SNAPC3
